Life stage: 294 min post first-cleavage Ce
Species: Caenorhabditis elegans
Database: WormBase development annotations
Description: The time period encompassing the 294th minute post first cleavage at 20 Centigrade with respect to Sulston's lineage tree.
Identifier: WBls:0000405
Parent terms: is a occurrent; is a C. elegans life stage occurring during enclosing embryo; part of enclosing embryo Ce

Genes expressed at this stage: WBPaper00040986 (72):
- alr-1 (Homeobox ARX homolog alr-1)
- ama-1 (DNA-directed RNA polymerase II subunit RPB1)
- attf-4 (AT hook-containing protein attf-4)
- B0310.2 (C2H2-type domain-containing protein;Putative zinc finger protein B0310.2)
- C25D7.10 (TPT domain-containing protein)
- C50F7.5 (Basic proline-rich protein)
- cdc-5L (Cell division cycle 5-like protein)
- ceh-16 (Homeobox protein engrailed-like ceh-16)
- ceh-21 (Homeobox protein ceh-21)
- ceh-32 (Homeobox protein ceh-32)
- ceh-36 (Homeobox protein ceh-36)
- ceh-41 (Homeobox domain-containing protein)
- ceh-43 (Homeobox domain-containing protein;Homeobox protein ceh-43)
- cep-1 (Transcription factor cep-1)
- cnd-1 (Neurogenic differentiation factor 1)
- dhhc-10 (Palmitoyltransferase)
- die-1 (C2H2-type domain-containing protein)
- dpy-31 (Zinc metalloproteinase dpy-31)
- dsl-1 (Delta-like protein dsl-1)
- eef-1A.1 (Elongation factor 1-alpha)
- egl-27 (Egg-laying defective protein 27;GATA-type domain-containing protein)
- egl-5 (Homeobox protein egl-5)
- elt-1 (GATA-type domain-containing protein;Transcription factor elt-1)
- elt-6 (Transcription factor elt-6)
- eor-1 (C2H2-type domain-containing protein;Zinc finger protein)
- F16B12.6 (DUF7747 domain-containing protein)
- F21D5.9 (C2H2-type domain-containing protein)
- fkh-4 (Forkhead box protein fkh-4)
- gadr-1 (pseudo)
- ges-1 (Gut esterase 1)
- glp-1 (glp-1/Notch intracellular domain)
- lin-11 (Protein lin-11)
- lin-26 (Transcription factor lin-26)
- lin-32 (Protein lin-32)
- lin-39 (Homeobox protein lin-39)
- lsy-27 (Zinc finger protein lsy-27)
- mab-5 (Homeobox protein mab-5)
- madf-10 (MADF domain-containing protein)
- mir-57 (ncRNA)
- mnm-2 (Zinc finger protein mnm-2)
- moe-3 (CCCH-type zinc finger protein moe-3)
- myrf-2 (Myelin regulatory factor homolog 2, N-terminal)
- nfyb-1 (Nuclear transcription factor Y subunit nfyb-1)
- nhr-171 (Nuclear receptor domain-containing protein)
- nhr-23 (Nuclear hormone receptor family member nhr-23)
- nhr-25 (Nuclear hormone receptor family member nhr-25)
- nhr-49 (NR LBD domain-containing protein;Nuclear hormone receptor family member nhr-49)
- nhr-68 (NR LBD domain-containing protein;Nuclear hormone receptor family member nhr-68)
- nhr-69 (Nuclear hormone receptor family member nhr-69)
- pal-1 (Homeobox protein pal-1)
- pbrm-1 (Bromo domain-containing protein;HMG box domain-containing protein)
- pgp-3 (Multidrug resistance protein pgp-3)
- pha-4 (Defective pharyngeal development protein 4)
- pros-1 (Homeobox protein prospero homolog 1)
- R144.3 (C2H2-type domain-containing protein)
- rad-54.L2 (Helicase ARIP4;Helicase ATP-binding domain-containing protein)
- rbm-26 (C3H1-type domain-containing protein;RRM domain-containing protein)
- saeg-2 (Suppressor of activated egl-4 protein 2)
- sdz-28 (BTB domain-containing protein)
- sma-9 (Transcription factor sma-9)
- sup-37 (C2H2-type domain-containing protein)
- swsn-7 (ARID domain-containing protein;SWI/SNF chromatin remodeling complex subunit swsn-7)
- T22C8.3 (C2H2-type domain-containing protein)
- tbx-11 (Putative T-box protein 11)
- tbx-8 (T-box transcription factor tbx-8)
- tbx-9 (T-box transcription factor tbx-9)
- tlp-1 (Zinc finger protein tlp-1)
- tps-2 (Alpha,alpha-trehalose-phosphate synthase;Trehalose-6-phosphate phosphatase C-terminal domain-containing protein)
- ttx-3 (LIM/homeobox protein ttx-3)
- unc-130 (Forkhead box protein unc-130)
- vab-7 (Homeobox protein vab-7)
- zip-8 (bZIP transcription factor 8)
